Organism: Mus musculus
Source: singleCellBase
Tissue: Digit tip

Markers, PMID 31902657 (3):
Pecam1, Cdh5, Tie1

Markers, PMID 32097654 (3):
Cd93 Egfl7 Pecam1

Cell type: Endothelial cells, Digit tip
Papers: Acquisition of a Unique Mesenchymal Precursor-like Blastema State Underlies Successful Adult Mammalian Digit Tip Regeneration | Cellular Heterogeneity and Lineage Restriction during Mouse Digit Tip Regeneration at Single-Cell Resolution
